Organism: Homo sapiens
Source: miEAA, GO Annotations indirect mature

microRNAs (1):
hsa-miR-335-5p

microRNA set: regulation of glycoprotein biosynthetic process (GO:0010559)
